Hypochondroplasia (disorder)
Homo sapiens, Enrichr library DisGeNET

Set type: genes associated with a disease
Resource: https://www.disgenet.org

Genes (13):
DOCK7 LDLR GALNT2 BUD13 PCSK9 ZPR1 CCND1 KRT19 ALPL GZMM FGFR3 IGF1 NPPC
